# negative regulation of polyamine transmembrane transport

Organism: Sus scrofa
Source: Gene Ontology annotations
Aspect: biological process
Evidence codes: IEA electronic annotation

Any process that stops, prevents or reduces the frequency, rate or extent of polyamine transmembrane transport.

Genes annotated directly (2):
- OAZ3 (ornithine decarboxylase antizyme 3): involved in, IEA
- OAZ2 (ornithine decarboxylase antizyme 2): involved in, IEA

Identifier: GO:1902268
Synonyms: down regulation of polyamine transmembrane transport; down-regulation of polyamine transmembrane transport; downregulation of polyamine transmembrane transport
Parent terms: is a negative regulation of transmembrane transport; is a regulation of polyamine transmembrane transport
Regulates: negatively regulates polyamine transmembrane transport
